Relations of Homo sapiens C1orf21 in MSigDB transcription factor motif sets, through Pathway Commons

C1orf21 has its expression controlled by AR; CDC5L; CUX1; E4F1; EBF2; EGR1; EGR2; EGR3; ESRRA; FOXO4; GATA1; GTF2A1; GTF2A2; HMGA1; JUN; MAX; MAZ; MEF2A; MYB; MYC; PAX4; PAX6; PITX2; SMAD1; SMAD3.
C1orf21 has its expression controlled by SOX9; SP1; SRY; STAT6; TEAD1; TFDP1; ZBTB14.